Apaf1
Mus musculus, miEAA, NPInter mature

microRNAs (24):
mmu-miR-17-3p, mmu-miR-193a-3p, mmu-miR-193b-3p, mmu-miR-200b-3p, mmu-miR-200c-3p, mmu-miR-20b-3p, mmu-miR-21a-3p, mmu-miR-27a-3p, mmu-miR-27b-3p, mmu-miR-297a-5p, mmu-miR-297b-3p, mmu-miR-297c-3p, mmu-miR-30a-3p, mmu-miR-30b-3p, mmu-miR-30c-2-3p, mmu-miR-30d-5p, mmu-miR-30e-3p, mmu-miR-33-3p, mmu-miR-384-3p, mmu-miR-429-3p, mmu-miR-452-3p, mmu-miR-466g, mmu-miR-673-3p, mmu-miR-693-3p
